GO term: regulation of microglial cell migration
Species: Mus musculus
Database: Gene Ontology annotations
Description: Any process that modulates the frequency, rate or extent of microglial cell migration.
Identifier: GO:1904139
Parent terms: is a regulation of glial cell migration; is a regulation of macrophage migration
Regulates: regulates microglial cell migration
Child terms with annotated genes: negative regulation of microglial cell migration (2); positive regulation of microglial cell migration (6)
Aspect: biological process
Evidence codes: IDA direct assay

Genes annotated directly (1):
- P2ry12 (purinergic receptor P2Y, G-protein coupled 12): involved in, IDA PMID:17115040

Further genes annotated to more specific terms (7):
Csf1, Cx3cl1, Cx3cr1, P2rx4, Ptger2, Stap1, Trem2
